Organism: Mus musculus
Source: MSigDB 2026.2.Mm, Mammalian Phenotype Ontology

Members (70):
Acan, Alg10, Ap1g1, Atoh1, Atp2b2, Atp6v1b1, Cachd1, Cdc14a, Cdh23, Cdkn1b, Cdkn2d, Chd7, Cldn9, Clrn1, Col11a1, Crmp1, Cys1, Emx2, Eya1, Fgf20, Fgfr1, Fgfr3, Gas2, Gfi1, Gsdme,
Hes1, Hes5, Hgf, Hr, Igf1r, Jag1, Jag2, Kcne1, Kcnq1, Klc2, Lama2, Ldhb, Lrrn1, Map3k1, Mif, Mir96, Myo15a, Myo3a, Myo7a, Naglu, Nog, Notch1, Nptn, Nr2f1, Pou4f3,
Ptk7, Six1, Slc12a2, Slc12a7, Slc17a8, Slc26a4, Slc26a5, Slc44a2, Slc7a14, Sox2, Spry2, Srrm4, Thrb, Tmem43, Tmprss3, Tshr, Ush1g, Ush2a, Vangl2, Whrn

Gene set: MP_ABNORMAL_COCHLEAR_HAIR_CELL_NUMBER
abnormal number of the sensory epithelial cells of the cochlea, which are normally in synaptic contact with the auditory nerve
Exact source: MP:0004406
